Gene list: WT1
Species: Mus musculus
Database: Enrichr library JASPAR PWM Mouse 2025
Set type: genes with a predicted binding motif of a transcription factor near the promoter
Resource: https://jaspar.elixir.no/

Genes (2500):
Zic2, Ube2l6, Armc2, Trps1, Srp68, Pds5a, Prdm6, Laptm5, Pgam5, Tirap, Prmt3, P3h2, Zcchc8, Pepd, Gucd1, Crlf3, Plin1, Wt1, Fam131b, Oas1b, Eif4a1, Tmem151b, Rab4a, Ap2m1, Atp8b2,
Fbxl15, Lmo4, Sox1, Pcgf5, Rttn, Trip6, Commd2, Chtf8, Gnpda1, Pou3f3, Ephb4, H2al3, Rcn3, Card10, Csf1, Ncf1, Tmcc1, Stmp1, Atp5pb, Slc35c1, Lhx9, Usp54, Fmnl3, Rora, Ark2c,
Derpc, Meis3, KRT6C, Stox1, Fbxo4, Vpreb3, Syncrip, Sbno1, Ecpas, Atp1a3, Slc9a7, Gdf6, Sorcs3, Clec11a, Pprc1, Macroh2a2, Kcnq3, Med19, Six4, Ccnf, Gdpd3, Wfikkn2, Arhgef28, Ubald1, Tspyl2,
Or10a3, Vgll2, Mtss2, Optc, Opn1sw, Cdk9, Slc25a23, Inafm1, Pfdn6, Nsmce2, Onecut2, Asxl3, Samd4, Nanos1, Shank3, Setd5, Cdh2, Tusc1, Afg2a, Dscam, Ak8, Wnt10b, DEFB4B, Supt5, Wdfy3,
Adgrd1, Xpnpep3, Atp13a2, Rasip1, Ubap1, Dynlrb2, Fasn, Cox6b2, Lamb1, Ssbp4, Spag6, Vkorc1l1, Cers6, Helz2, Jpt2, Flii, Pou4f2, Zbtb9, Prtg, Pip4k2b, Lin28b, Fxyd7, Psmc4, Xpr1, Steap2,
Gdf7, Csf2rb, Nicol1, Rasgrp2, Mbd6, Pigu, Gtf2ird1, Kmt2d, Sqstm1, Plp2, Cd248, Gls2, Ppp1r1a, Col17a1, Nhsl3, Anapc11, Rrp7a, Lcmt2, Glul, Pdzd7, Sdc3, Ppp6r2, Zbtb10, Uncx, Nkg7,
Cacul1, Tceal8, Ryr3, Agrn, Sgsm1, Dclre1b, Ndufb8, Gdnf, Ifi211, Ccl2, Bdp1, Syt5, Hmgn1, Tmtc4, Senp6, Suco, Dhx9, Gna13, Slit3, Wwc2, Snta1, Irx3, Klhl5, Tcn2, Prkcz,
Kcnk7, Snurf, Canx, Blcap, Fam171a2, P2rx2, Efnb3, Ptprj, Ptpru, Dleu7, Bcl2l2, Cntnap1, Fam193b, Rce1, Stkld1, Rnf121, Eepd1, Mkrn1, Sae1, Phyhd1, Adgra3, Lsm11, Pard3, CYP4F12, Stk32b,
Arl14epl, Krt1, Tnnc2, Actr3, Pde7b, CENPS-CORT, Slc4a11, Nedd4, Grk2, Polr1d, Wdr33, Tnfsf13b, Fgf16, Dcc, Peli2, Dock3, Dek, Csnk1d, Rspo4, Hspa1b, Rad21, Tgfbr2, Dop1b, Rtn3, Cggbp1,
Sh3d19, Sult2a1, Zdhhc5, Tcf24, Prkag2, Cst7, Gjd3, Adipor2, Plin3, Sobp, Etf1, Srms, Smndc1, Ubl3, Icosl, Slc30a1, Tfap4, Med31, Rtl4, G3bp2, Zfp804a, Etv4, Atp2a2, Lama1, Sphkap,
Lif, Slc16a7, Dlc1, Slc22a23, Tjap1, SPIN2B, Grb2, Cct7, Cd9, CCL21, Apoc3, Tacr1, Ucn2, Sema6b, Rab5b, Larp7, Dusp2, Tbc1d4, Egr1, H2bc13, Gmeb1, Rab24, Bach2, Dtl, Abcc5,
Arfip2, Gjb6, XNDC1N, L3mbtl3, Akap10, Clk3, Aebp1, Asphd2, Il15ra, Grip2, Phc1, Brd10, Mcidas, Txlng, Ube2h, Olfm2, Cep95, Dgkh, Herc3, Best2, Basp1, Gdpd2, Fn1, Zc3h7b, Cldn3,
Clxn, Krt9, Sox12, Dhh, Mrgprf, Prr14l, Ak5, Mtch1, Tcea3, Khsrp, Spag9, CYP2A7, Tsc22d3, Saxo3, Pi4ka, Rc3h2, Tox, Ipo9, Pigp, Pkp1, DYNLT1, Obsl1, Tpd52, Frat1, Dnm3,
Esx1, Rgs12, Igsf1, Zbtb2, Hoxa4, Arpp21, Prkar2b, Mag, Grk3, B4galnt3, Senp2, Ark2n, Tspan32, Drap1, Nfx1, Rundc3b, Prdm16, Spcs3, Atxn1l, Runx2, Pcnx2, Acd, Wtip, Lrp3, Scrg1,
Or5b3, Tob1, Kcnd3, Abca3, Ccnl1, Ngb, Aco2, Hnrnpa0, Mlkl, Mlec, Lyrm1, Washc5, Lrch2, Rtkn2, Lin28a, Pde2a, Ccdc9, Ccm2l, Kirrel1, Nr4a3, Slc39a14, Fam98c, Rcan1, Foxj1, Sirpb1a,
Ang, Dhx34, Grin3a, Clstn2, Tmem91, Klc3, Ngfr, Upk1a, Tle6, Adra1b, Slc25a35, Sycp2, Neurod2, Purb, Cltc, Sycp3, Gabra3, Baiap2, Grid2ip, Paqr9, Eid3, Celf3, Mpp2, Tnik, Ptma,
Zfp654, Cdc5l, Eras, Uqcc1, Gpsm3, Nt5c1a, Glmn, Chd3, Ankrd11, Hcn2, Heca, Dmac2l, Cmya5, Pcbp4, PRR23B, Stmnd1, Fam219a, Lrrn4, Tex264, Ints7, Inip, Gid8, Serpinb9, Trim37, Grid1,
Stx2, Sema5b, Ndrg1, Zbtb35, LILRB5, Yars1, Zbtb7b, Psmd13, Hipk2, Rin2, Atp23, Adamtsl4, Bicral, Pdhx, Ppp1r3f, Chek2, Sbf2, Tacc1, Gad2, Arid1b, Esrra, CYP3A5, Bnc2, Kcnc3, Pfn1,
Hdhd5, Klrc1, Smg7, Rala, Ssc5d, Usp32, Tnfsf11, Map4k2, Setd7, Elf2, Heyl, Zeb2, Cand1, Tinagl1, Myo9a, Atrx, KIAA0930, Lca5, Sema7a, Suv39h1, Hspd1, Lrrc42, Rtl1, Rrm2b, Cecr2,
Crk, Pdzd4, G6pc2, Bhmt2, Ada, Zbtb16, Il9r, Mthfsd, Mcf2l, Kcnip4, Arhgef25, Rbm12b1, Mrpl48, Gys1, Cbl, Tsc22d1, Adamtsl5, Zfp260, Itga3, Hoxb2, Carmil1, Fbf1, Cerkl, Gnptab, Prss8,
Lpxn, Man1a2, Dusp6, Nexmif, Cux1, KRTAP5-11, Plcb2, Fbxo32, Pigq, FCGR2C, Ccdc112, Psmc3, Zhx3, Hnrnpu, Tmcc3, Stum, Inhca, Caly, Sgce, Cntln, Rnf19a, Bglap, Kcnb1, Zfp622, Hycc2,
Galnt15, Zfp629, Foxa1, Kdm6a, Nup62, Pde4c, Garem1, Atoh8, Piga, Zfp467, Smox, Tiparp, Caskin2, Sbf1, Slc4a3, Klf10, Kif1a, Hspe1, St8sia4, Herc4, Sptbn1, Zbtb14, FAM9B, Lrrc23, Slc16a2,
Gprasp2, Nudt6, Tgfb1, Cacng8, Prph2, Tgif2, Unc13a, Nptn, C1ra, Zcchc3, Atxn10, Chchd7, Krt10, Cltb, Rassf8, Hnmt, Fiz1, Gpn3, Klrb1, Tmem150c, Oat, Atp1a2, Hps5, Plag1, Neurod1,
ZNF763, Vstm2l, Wdr59, Prrt1, Zfp316, Rps5, Stx1b, SLC60A2, Retn, Rhbdl3, Sost, Jak2, Abracl, Krcc1, Sumo2, Cdh10, Alyref, SSX4B, Vezf1, Rhot2, Ncmap, Myl2, Clcn4, Orc4, Ggnbp2,
Hif3a, Pcgf1, Zfp3, Zscan20, Arhgap39, Morc4, Galnt3, Gml, Oxct2a, Mdm2, Man1a, Gper1, Camkk2, Dynlt4, MRFAP1L1, Kcne1, Pglyrp2, Batf3, Ubxn6, Acyp2, Klk1, Mettl17, Tmem252, Urb2, Patl1,
Nxph3, Ctxn3, Cbx8, Kctd10, SERPINA3, Marchf9, Sh3kbp1, Rrad, Tcf7l2, Cdk4, Zfp703, Spred3, Iqsec1, Tcf20, Nrbp2, Sox5, Htr1b, Slc2a9, Arih1, Ssh1, Tgfbi, Nbeal1, Nnt, Eif3g, Dusp7,
Zfp653, Cdh6, Slc6a4, Usp48, Padi2, CYP4F8, Agfg2, Gapdh, Lrtm2, Gtsf1, Pah, Scamp5, F13a1, Gins2, Cep85, Rab4b, Atg9b, Ubr5, Dmgdh, Col6a2, Ezh1, Tesc, Zfp367, Pdzd2, Tnfaip6,
Adam9, Kcmf1, Rgma, Rgs7, Slc6a20b, SERPINB1, Tbx18, Atp11a, Egln2, Gba1, Klf12, Brd4, Igf2bp1, Fam131a, Fxn, Ldlr, Epha8, Akap17a, Dnajc5, Pknox2, Gab2, Mrgpre, Rnf7, Ccr7, Triml2,
Trmt11, Cdk8, Hsd17b4, Cdc25a, Adarb2, Prrx2, Nxph2, Tex13b, Lyrm7, Gal3st3, Relb, Tbc1d16, Srsf12, C1qtnf5, Dbndd1, Rgmb, Lrrc1, Mbtd1, Chrnb4, Klf7, Fzr1, Cdr2, Dgkk, Vps26b, Ahsg,
Zfp609, Tra2b, Lonp1, Tubg1, Gtf2i, Foxp1, Ttbk2, Arhgap9, Zp4-ps, Celf4, Zhx2, Fkbp10, Tecpr2, Dcxr, Atxn7l3, Slc25a39, Lcorl, Aspdh, Inpp4b, Lzts3, Pou6f1, Tcp11, Garnl3, Pip4p2, Setdb1,
Aph1a, Dennd1a, Cops7b, Srf, Cox7a1, Atp2b3, Cnbp, Filip1l, Fbxo41, Pax7, Zfp592, Tmem271rt, Smap2, Pald1, Aldh4a1, Tsc22d4, Myl9, H4C15, Capns1, Nol4l, Calm3, Cacnb4, Kifc1, Scrt1, Ubap2l,
Tbkbp1, Rin1, Kremen2, Fndc1, Pkn1, Snrpb, Or2b11, Hrc, Usp12, Clec2d, Mettl21c, Nr2c2, Siva1, Macroh2a1, Gp9, Fam43a, Myef2, Sync, Ugp2, Krr1, Ddx56, Soat1, Fem1c, Cfh, Prss2,
Gabpb2, Dll1, Gsx2, Ift25, PPP1R2B, EOLA2, Nxpe2, Cyrib, Slc2a5, Hpca, CYP4F2, Cd109, Ctnnd1, Bex2, Ap4b1, Adamts19, Tbc1d10c, Ccdc88b, Ikzf4, Hbp1, Farsb, Serpina10, Ascl1, Skap1, Ptpmt1,
MS4A6A, Egr2, Pbx2, Catsper3, Nanos3, Raet1e, Cyb5r3, Meis2, Clic1, Eif1ax, Tox3, Msi2, Nell1, Slc30a5, Tmem19, Adrm1, Blmh, Cacna1b, Ap1s3, Ccdc6, Scmh1, Arhgap10, Arhgap21, Dkk3, Irs1, Rnf214,
Mettl4, Kcnmb4, Taf9, Tars3, Ier3, Hbs1l, Lmx1a, Bmp1, Apln, Slco3a1, Fezf1, Tubd1, Mcm6, Fgfr4, Ints6, Zbtb7a, Sp3, Hr, Slc45a3, Rab8b, Rsf1, Sik2, Crebbp, Snx27, Lhpp,
Riiad1, Hdgfl3, Slc8b1, Lpcat3, Lef1, Zswim5, Rassf2, Gng10, Taf11, Ccdc102a, Notch3, Elovl1, Mrgprx1, ZNF892, Ube2m, Adam32, Sertad2, Tmt1b, Trim52, Erich1, Cerk, Npy, Snx18, Prdm12, Eed,
Cdc34, Rps8, Sypl2, Ncoa2, Zfp787, Nup155, Podn, Cracdl, Plppr1, Tead2, Krt79, Tmem235, Zc3h12c, Eppk1, Stc2, Ncoa6, Cbx5, Dus3l, Eid1, Rpl15, Tnip2, Thoc7, KRTAP4-5, Ptp4a3, Rhbdd2,
Srgap2, Scai, Pcsk7, Ptbp3, C1d, Tom1l1, Shd, Mageb6-ps, Wipi1, Smarca1, Cd209a, Sephs1, Hrob, Ncf2, Sec61b, Pbxip1, Fermt2, Trpv4, Gprin2, Cyp26c1, Hdgfl1, Lonrf3, Elf3, Krtap29-1, Pitpnm2,
Dtd1, Cacna1g, Kat6a, Gabrp, Upf3b, Ndufb11, Trim3, Or4c15, Camk1d, Zbtb46, Cd177, N4bp2l2, Cttnbp2, Pskh1, Kcnj11, Ahcyl1, Ctdspl, Nsun7, Parp8, Ucp2, Sapcd1, Dnpep, Limk1, Insyn1, Hdac1,
Lhx6, Mycbpap, Srcin1, Hjv, Elmod3, Macir, Nacc1, Nlk, Gstp1, Mycn, Plekhm2, Fbxw11, Tubb2a, Pou2f1, Phgdh, Lrrc63, Sos2, Susd3, Trim56, Dolk, Mypop, Lrp6, Cbx3, Taok1, Sppl2c,
Dpy19l4, Wdr13, Erc1, Ctbp1, Wsb2, Klk13, Egfl8, Ikbke, Pias4, Ypel4, Gli1, Pcnx1, Krt77, Astn2, Sohlh1, Zfx, Spata32, Psd4, Cst11, Nipbl, Hey2, St3gal1, Usp34, Egr3, Klhl2,
Elof1, Wasf3, Pcdh1, Mertk, Gmcl1, Map3k7, Antxrl, Slc38a8, Akt3, Drp2, Mycbp2, Prkdc, Fkbp2, Dnajc17, Phf5a, Sirt3, Myo1e, KHDC1L, Pogz, Lsm14b, Dip2b, Btn2a2, Ripply3, Rybp, Shisal1,
Gar1, Cdc42se2, Scaf1, Azin2, Neto1, Tbcc, Snap29, Dhx32, Memo1, Mroh6, Dnai1, Paqr4, Ksr2, Pnpla7, Yod1, Ccn4, Rilpl1, Alg2, Dyrk2, Rorc, Cacng4, Acaa1a, Pomgnt2, Rtbdn, Reln,
Mc5r, Mmp17, Reps1, Kif26a, Plch2, Scd1, Nek10, Dock5, Fgf13, Glt1d1, Slamf6, Xylt1, Scube1, Gpr158, Ndufa7, Bub1, ZNF845, Stat5b, Shkbp1, Sptb, Ttc33, Tamalin, CLDN34, Socs4, Nav1,
Zcchc2, Syap1, Trabd2b, Ccdc92b, Pak4, Sec14l1, Tfpi, Zfp574, Zfhx2, Cycs, Ebf1, Svip, Slc38a1, Neurl3, Fam216a, Rab43, Ank1, Fundc2, Nrg2, RNASET2, Atp9b, Hfm1, Dusp4, Hs2st1, Zdhhc9,
Bpi, Mesd, Rmnd5a, Adam23, Mafa, Jmjd4, Ddit3, Rgs19, Haus7, Otud3, Slc24a3, Tmem40, Slc25a53, Ubqln2, Tead4, Peli3, Arf3, Catsperg2, Fam20b, Ube2r2, Erap1, Fbxw20, Grifin, Trafd1, Pitrm1,
Zfp608, OR5P2, Trim36, Arglu1, Adgrl1, Prrg1, Pou2f2, Nadk2, Vps37a, Letmd1, Ruvbl2, Clcf1, Rnf228, Trim62, Olfm1, Acsl6, Pou5f1, Chrd, Slc7a1, Slc7a2, Smim40, Mcm7, Gprin1, Hivep2, Ptprn, Wdr6,
Nr2f1, Radx, Arhgef15, Hspa4l, Folh1, Plxna4, Sltm, Zmym5, Pdcd1, Srsf7, SLFN12L, Polr3a, Fn3k, Slc12a7, Tcfl5, Fbp1, Trp53rkb, Ldb2, Wnt6, Sdr39u1, Yap1, Tmprss4, Sts, Tmem39b, Sh2d1b1,
Nfe2l2, Mplkip, ZNF362, Ripk2, Usp46, Nelfe, Nbea, Cntn1, Pitx2, Ormdl3, Fyb2, Ccdc40, Amph, Dennd11, Fam168a, Plaur, Surf4, Cebpg, Plppr3, Mfn1, Ccdc201, Prtn3, Tnfrsf13c, Ttc34, Eif1ad,
Grm7, Cdk17, Gsk3a, C1s1, Chrna10, Smarca2, Pde10a, Rap1a, Vipr1, Serpine1, H1f6, Pemt, Pdzd8, Ets1, Flcn, Kcnip2, Hspa8, Ttyh3, N4bp1, Macf1, Lrfn5, Scyl2, Trim5, Ung, Snapc4,
Bcor, Bag2, St13, Rflnb, Cbr3, Hnrnpc, Bbof1, Atn1, Atp1a4, Tmem161a, Spsb1, Zc3h10, Lrfn4, Dock7, Plcd1, Lhfpl2, Kif7, Rfx4, Vps26a, Dhdh, Map7d1, Trmu, Slc34a3, Fgf5, Foxr2,
Ppm1e, Scn5a, Cdh22, Alg10, Abcc8, Ralgps1, Zmym3, Rnase1, Synm, Utp3, Sall1, Lrsam1, Inppl1, Med16, Ccl27a, Wdr91, Ppp2r2c, Kif9, Sema4d, Tlx3, Brwd1, Trhde, Nectin2, Rcor1, Dedd2,
Ago1, Gsk3b, Prickle1, Batf2, Isyna1, Rfx8, Tanc2, Twf1, Arfgef2, Slc6a8, Ebf4, Nek3, Ston1, Acot1, Safb2, Unc13d, Hoxc10, Mboat2, Lpcat4, Pdlim5, Gsdmc, Atf5, Soat2, Neurl1b, Dcaf5, Ctsf,
Alg6, Tesmin, Ino80c, Cd164l2, Slc15a4, Tmtc2, Glg1, Ssh2, Rps6kl1, Clcnka, Arl5c, Nkain4, Nav3, Hnrnpl, Smim44, Fndc4, Bcl11a, Apol7a, Igf2bp2, Zmynd11, Magi3, Pdpk1, Strn, Ep300, Arhgap35,
Lnx1, Ntan1, Chic1, Tnfrsf12a, RNF113A, Cacng2, Sp6, Prkar1b, Sgpp2, Slc25a28, Csk, Adgrb1, Rap1b, Ear3, Tmem100, Mov10, Adam33, Dram1, Zfp385a, Efcab8, Ndufb3, Ube2s, Stau2, Trim24, Slc7a14,
Golga7b, Dennd3, Cadm3, Rchy1, Ankrd63, Myom1, Btg1, Tns1, Ankrd17, Lpar2, Hemgn, Rnf2, Fzd10, Thrb, Marchf4, Bcl11b, Hnrnpll, Sec14l3, Mipep, Sema3d, Rcan2, Arr3, Mea1, Irak4, Plat,
Zfyve19, Ust, Ezh2, Klhl24, Dbn1, Pitpnm3, Atp2b4, Vps37d, Susd1, Sdf2l1, Casq1, Gpr3, Pou3f2, Kif21b, ZNF429, SFTPA2, PCDH11Y, Lcn2, Smoc1, Fras1, Zfyve9, Fbxo11, Mphosph6, Dxo, Klhl14,
Gskip, Scgb1a1, Ptch1, Sel1l3, Gprc5a, Irf2, Dnaaf6, Id4, Tmem86b, Foxp4, Hid1, Trim41, Znrf1, S100pbp, Atxn1, Rps28, Proser1, Acan, Ccar2, Ncapd3, Zc3hav1l, Or2ag2, Dennd2a, Lrch1, SGO2,
Nab1, Kank1, Letm2, Erich6, Adam15, Ppp1r13b, ZNF236, Map3k1, Lgals4, Mdm4, Ctbp2, Trim71, Brsk1, Akr1e1, Ptgfrn, Bcar1, Ptpn12, Boll, Rnf41, Hnrnpa2b1, Cpt1c, Wnt7b, Cfap418, Tab2, Tox4,
Nf1, Ly6h, Hmga2, Acot8, Prss53, Itpkb, Foxf1, Fgr, Krt2, Clcc1, Mbd5, Rai1, Sypl1, Gabbr1, Parp14, Rbm26, Brd1, Pygm, Fgfr2, Hsd11b2, Elfn2, Pcm1, Taf5l, Prkca, Ankrd60,
Atg2b, Ints3, EIF2S3B, Cxcl3, Emsy, Cdyl2, Capn1, Hfe, Klhl7, Dlgap3, Neurog2, Itgb2, Abcf2, Csnk1g1, Egfl6, Adcy6, Krt15, Iqgap1, Trerf1, Il11ra1, Morf4l1, Fbxo45, Ppp2r3a, Ube4b, Icam5,
Med13l, Ndufaf2, Phpt1, Mlf2, Cchcr1, Sos1, Snap25, Ano8, Araf, Tet2, Dok6, Arrdc1, Bcl9, Rprd1a, Nodal, Apbb1, Aoc3, Cdh15, Ces1g, Abca12, Hnf1a, Mansc4, Mrc2, Tbxas1, Ntmt1,
Kcna6, Nckap1, B3gnt6, POLGARF, Taf7l, Mx1, Aig1, Gsdma, B3gnt9, Bhlhe40, Tank, Arid2, Kansl1l, Abr, Ca14, Nup210, Stambp, Fam120c, Hnrnph3, Rragd, Hdac6, Slc38a2, Faap100, Ank2, Sbk3,
Lrrk2, Ntf3, Lama5, Twist1, Ifit3, Gpr179, Neo1, Lmf2, Mindy4, Psmd14, Mks1, Lrba, Spint2, Upf2, Gapt, Ppt1, Grin2c, Trnau1ap, Prdm1, Pbx1, Ppp1cc, Mapk13, Robo3, Btbd7, Nol4,
Txn2, Ywhae, Sdr42e2, Mex3d, Chst4, Napsa, Kcnh2, Ism1, Acp7, Ddi2, Gpc1, Krt19, Cep55, Dsc3, Zfp91, Mamld1, Vps13c, Mecp2, Dars1, Gabrb2, Homer3, Gimap5, Tmc4, Rftn1, Sgpl1,
Cln6, ZNF233, Ttll1, Enpp4, Rps19bp1, Lypla2, Spaca9, Wdr82, Slc4a9, Adamts2, Scamp3, Sco2, Rims1, Tro, Ttll4, Ccl24, Ctdnep1, Lemd3, Cnksr3, Csf2ra, Fgfr3, Emp2, COMMD3-BMI1, Tent5a, Usp27x,
Gbp6, Zrsr2, Nectin4, Plscr4, Fcgrt, Ino80d, Traf7, Lrrc26, Ldlrad4, Fignl2, DDTL, Pcbp2, Dusp28, Qtman, Psmd1, Gpsm2, Nipsnap2, Adamts10, Arhgap32, Vegfc, Ocln, Ints9, Ntaq1, Klf2, Znrf3,
Chid1, Pagr1a, Prkab1, Hpcal1, Defa6, Tbx1, Dgki, Maf, Jade2, KRTAP13-3, Rad51d, Acsl4, Ffar4, Amh, Zfp280d, Gpat3, Crtac1, Rnf111, Cthrc1, Zswim9, Satb2, Zfp524, Prx, Eif1, Ppp1r9b,
Golgb1, Spns1, Usp25, Pcdh8, Rmi1, Slc25a24, Spmip2, Otulinl, Tmem170, Eda, Clic6, Thumpd3, Stxbp5l, Pknox1, LY6S, Paxbp1, Gal3st4, Hoxb9, Pakap, Stpg3, Cbx4, Zbtb44, Puf60, Cpne5, ZNF780A,
Utp4, Epx, Golga7, Cdc73, Pcsk5, Sema3b, Arl3, Numbl, Slc16a9, Vim, Ugt8a, Zic1, Specc1, Lemd2, Numb, Fads6, Lbx1, Bnip3l, Tmem255a, Pink1, Foxd3, Ppp5c, Prmt8, Rab20, Zdhhc17,
Wiz, Tenm3, Mlana, Lgals3, Wbp2, Fbxo36, Hmox2, Pip5k1a, Ube3b, Pfkp, Gata3, Mtarc1, Msantd5, Slc8a2, Bptf, Adissp, Serbp1, ZNF25, Gabra4, Sh2d3c, Atxn2l, Ilrun, Nek1, Mia3, Skic2,
SERPINA1, Mast2, Fam98b, Fkbp14, Tgfbr3, Ubash3b, Dmtf1, Ropn1, Whr1, Alox12b, Bmp4, Trpt1, Tef, Syde1, E2f8, Nova2, Cox14, Gprc5c, Ermp1, Frrs1l, Zfp704, Cactin, Eloa, Bicra, Pdpn,
Dok4, Nherf2, Glce, P4hb, Wdr26, Cebpa, Phax, Acr, Kalrn, Fam53b, Dnajc11, Mbip, Dmap1, Kdm1a, FTL, NLGN4Y, Khnyn, Hnrnpd, CES2, Vdr, Crhbp, Ptx3, Senp8, Ttll8, Mfsd6l,
Dnajc7, Amfr, Rfx2, Tyw3, Socs2, Gpr155, Ajap1, Maml3, Asrgl1, Phox2a, Resp18, Zfp326, Tcf12, Ticrr, Xkr6, Pon2, Ppp1r12a, Ankrd44, Snx31, Slc17a5, Erg, Prrc1, Nrn1, Sox4, Susd2,
Hcst, Csrnp1, Csnk2a2, Mtcl2, Rpsa, Taf9b, Hapln1, Gclc, Eml5, Safb, Krtap4-1, Bcorl1, Gpsm1, Fam117b, Rev3l, SLFN11, Naa80, Emilin1, Gpr162, Anxa9, Fzd5, Sox10, Rab3ip, Anapc15, Sugct,
Usp22, Spock1, Pde6d, Stx4a, Rwdd3, Mgat4b, Cinp, Lrig1, Trim8, Mn1, Cdk6, Igsf21, Fmo4, Btbd9, Ubac2, Obscn, Lin7a, Klf17, L2hgdh, Sertad4, Sox13, Sv2a, Sh3bp4, Pip4k2a, Relt,
Nisch, Kcnip3, Ubc, Sgsm2, Klhdc3, Nup62cl, Phf21a, Smad4, Rnpepl1, Vwa1, Hoxb13, Usp42, Kcnq5, Luc7l3, Dand5, Camk2n1, Ppp2r2a, Akirin1, Foxo3, Enc1, Irx6, TRIM6-TRIM34, Rapgef3, Fbxo6, Pgpep1,
Cadm4, Gng12, Gnl1, Slfnl1, Eif4h, Pnoc, Slc25a37, Sfxn2, Orc6, Ppm1n, Hoxd1, Med17, Tmem185b, Nemp1, Unc5a, Ddx5, Eddm3b, Foxa3, Mogat1, Gpatch8, St8sia2, P3h4, Cdpf1, Ctnnbip1, Gramd1b,
Slc23a1, Agrp, Raver1, Kcnt2, Zfp423, Trrap, Erbb4, Rab5c, Drc1, Elmo3, Klk10, Utp18, Caprin2, Mgat5, Armcx6, Ubtf, Tm9sf3, Gtpbp6, Rps14, Inhba, Bmpr1a, Zfyve1, Lgi2, Tpbgl, Prcd,
Sack1c, Zswim3, Maged2, S100a6, Bak1, Tmem11, Kcnk3, Anks1, Sp4, Cks1b, Gstm1, Fanci, Wbp1, Dmtn, Il17ra, Cnot2, Gse1, Hoxb5, Klk14, Epn2, Entpd5, Axl, Ccni, Tulp1, Lingo3,
Tada2b, Cnmd, Cpeb3, Gdf11, Creb3l4, Mbnl3, CTAG1B, Cep170, Igfbp4, Ephx1, Foxl1, Cdkn2a, Mrap2, SIAH1, Setbp1, VN1R5, Axdnd1, Jup, 4933427D14Rik, Acaa2, Nfyb, Rbms1, Lingo1, Sh2b3, Rai2,
Eapp, Tgfb1i1, Zbtb34, Pitx1, Kdm2a, Kdm3a, Hmgcll1, Nr1h2, Setd1b, Nkx2-9, Layn, Ncoa5, Actrt1, Crtc3, Magix, Uap1, Hmbox1, Rbpms2, Lctl, Dlgap4, Rffl, Nlrp4e, Abi1, Prr22, Ankrd28, Pnma1,
Kmt2c, Rps6kb1, Nhlrc4, Il10ra, Slc7a7, Akap1, Chd6, Atxn7, Prkaa1, Jazf1, Clpsl2, Tbc1d25, Spred1, Crlf1, Rims2, Banf1, Mex3a, Rpl8, Kif5a, CES3, Sema4g, Mrm1, Spire2, Rbm15, Dusp12,
Adi1, Dnaaf5, Ttll13, Tmem88, Actn2, Stk39, Prrg4, FXYD6-FXYD2, Prss22, Elfn1, Zswim6, Rbms3, Ptpn4, Nampt, Ppp6r3, Tmem229b, Dlg5, Crebzf, Nudt22, Dnmt3b, Dcaf15, Ppp1r1b, Tceal6, Adgrl2, Rpap3,
Rimkla, B3gnt3, Tshz3, Dock11, Max, Ing3, Enah, Zdhhc8, Cda, Rai14, Ptafr, Ppfia3, Noct, Shox2, Msl1, Cd209b, Dtwd1, Bhlhe41, Cxxc4, Ddhd1, Atpaf2, Prnp, Zdhhc20, Ramp3, Adgrg5,
Adgrg3, Ceacam19, Map3k9, Cpeb1, Spaca6, Cbln1, Gdf15, Ehbp1l1, Mrpl37, Birc6, KRTAP10-11, Metap1, Nhej1, Pja2, Retreg3, Igfbp7, Slf2, Btg2, Slc14a1, Selenof, Wdr53, Erg28, Cyb561d1, Magi2, Dydc1,
Plxdc2, E2f3, Ercc8, Mapk8ip2, Scn3b, Fndc3b, Elovl2, Ucp1, Il4i1, Pdlim4, Gucy2f, Vps25, Lamp2, Fam78a, Grin2b, Malt1, Ly6l, Mier2, Samtor, F8, Bgn, Mcee, Zfpm2, Hoxc8, Prmt1,
Arl5a, Krtcap2, Fam227b, Slc16a3, Padi4, Fam78b, Fosl2, Yipf3, Exoc4, LOC107987479, Dnajb14, Fgfr1, Ildr2, Pold1, Tmem87b, Glis2, Raly, Ager, Lrrc4b, Ackr4, Hoxa9, Atosb, Fbxo47, Pabpc4l, Ifna7,
Myl12a, Ca3, Guca2b, Camta1, Jam2, Tent5c, Egfr, Trmt2b, Dpep3, Vrtn, Csta1, Coro1c, Gabrd, KRABD1, Clock, Nek7, Arid4a, Synpo2l, Krtap5-2, Adamts6, Atp9a, Coasy, Mllt3, Rab3d, Fbxo44,
Ppy, Mex3c, Magea10, Thbs3, Chtop, Rab40c, Kdm4a, Calm2, Prpf38a, Prrc2b, Snrpe, Spop, Enpp7, Trf, Irf2bpl, PNMA6F, Inha, Tcf3, Syngap1, Pank1, Hrh3, Gucy1a2, Socs5, Zfp768, Rsrc1,
Slc7a5, Slc1a5, Nup54, Mb, Kcp, Birc3, Lypd1, Pcdh7, Thoc3, Mmp28, Pkdcc, Usp3, Six2, Akr1d1, Smad6, Fbxo2, Ttc38, Acvr1c, Myb, Bmp7, Fryl, Bdnf, ZNF34, Adgre5, Or52n4,
Rad51c, Gpbp1, Slc22a17, Usp38, Gabrb1, Slc25a15, Tspan11, Prpsap1, Onecut1, Fads2, Rbbp7, Esam, Cfap221, Pabpc1l2b, Senp3, Zmym4, Zfhx3, Cmip, Btg3, Dock10, Adcy9, Rab28, Gpatch1, Jmjd8, Cpsf4l,
Dchs1, Trp53bp1, Adtrp, ZNF384, Btnl4, Htr3a, Sh3bp5, Snx8, Elavl3, Urad, Csnk1e, Khdc4, Gnb2, Mpz, Ranbp3, Nfix, Lrrc75a, Usp9x, LOC112694756, Tmem114, Tmem185a, Clptm1, Greb1, Oga, Nfkbia,
Phactr4, Map3k12, Rgs9bp, Mtfp1, Tnnt1, Kank2, Pik3c2a, Nefh, Plekho2, Cnpy3, Cyp11a1, Scrt2, Tfcp2, Prm3, Mindy2, Psmb8, Asap1, Hivep1, Septin5, Fnbp1, Fbxw7, Rassf3, Eif4g2, Spred2, Fam131c,
Gphn, Brd2, Hmx3, Gsta5, Myh7, Ppip5k1, Snrpd3, Nnmt, Adgrg6, Pik3r1, Usp13, Csmd2, Krt5, Pcnx4, Rtn4rl2, Ankdd1a, Epcam, Plekhf2, Rasa2, Sf3b4, Rictor, Arl4a, Nyap1, Wdr72, Rnf5,
Prps1l1, Plpp6, Cdk1, Ciz1, Os9, Kcnh8, Cfap69, Lrrc7, Tnrc18, Ern2, Slc46a2, Sgms1, Add3, Cnot6, Nkx3-2, Icmt, Tnfrsf8, Mdga1, Dmrt1, Rbpms, Spsb4, Auts2, Capn5, Rarg, Garin1b,
Hebp2, Map9, Stat3, Tcf19, Pnck, Gap43, Vps35, Map3k10, Rhoh, Smad3, Wdr46, Hoxc4, Nup188, Smurf2, Mdk, Tex30, Purg, Lrrn3, Msh5, LOC102724560, Reep5, PWWP4, S100a9, Sulf1, Rab42,
Slc22a16, Cdh11, Intu, Faim2, Siae, Nap1l4, Slitrk4, Fndc3a, Kcne4, Braf, Tfg, Axin2, PRAMEF7, Vstm4, Tbl1xr1, Ltbp3, Cckbr, Cnot1, Crtc1, Ankrd13b, Inava, KIAA1217, Ncoa1, Rnf152, Sdccag8,
Cacna2d1, Plcb3, Glo1, Dpy19l3, Skil, CEACAM21, Pisd, Snx12, Crybg3, Bhlha15, Ccdc85c, Opa3, Nrgn, Isg15, Pus7l, Hsd3b1, Kcnh4, Or8k3, Clstn1, Marchf11, Ap2a1, Chrm4, 2900026A02Rik, Iqgap2, Disc1,
Hyal2, Pcbp3, Ift70b, Atp13a5, Kcna5, Hnrnpa1, Espn, Dnttip2, Dnm1l, Slbp, Ubxn10, Actn4, Tm2d2, Ggn, Nkiras1, Pgm3, Podxl2, Nell2, Mapk9, Adnp2, Nckap5l
